Organism: Saccharomyces cerevisiae S288C
Source: Saccharomyces Genome Database phenotype annotations

Genes whose perturbation gives this phenotype (1):
- VMA3 (H(+)-transporting V0 sector ATPase subunit c): unspecified, classical genetics PMID:16794315

Phenotype: resistance to chemicals: increased (lejimalide A)
Parent terms: is a resistance to chemicals: increased
